MAP3K11 (mitogen-activated protein kinase kinase kinase 11)
Homo sapiens, KEA3, STRING library

Content: functional partners from STRING

Associated proteins (1229):
A1BG-AS1 AASDHPPT ABI1 ABI2 ABI3 ABTB1 ACAP1 ACTN4 ADRB2 AGBL4 AGRN AHNAK AHNAK2 AKT1 AKT2 ALB ALG1 ALG11 ALG1L1P ALG1L2 ALG2 AMH ANK1 ANK2 ANK3
ANKAR ANKDD1A ANKDD1B ANKEF1 ANKHD1 ANKLE1 ANKRA2 ANKRD1 ANKRD17 ANKRD30B ANKRD44 ANKRD45 ANKRD53 ANKRD60 ANKRD61 ANKRD65 AP1S1 APAF1 APC APC2 APOA1 APOC1 APOE APP ARAF
ARAP1 ARAP3 ARF1 ARF3 ARF4 ARF5 ARF6 ARHGAP12 ARHGAP20 ARHGAP27 ARHGAP35 ARHGDIA ARHGEF1 ARHGEF12 ARHGEF2 ARHGEF25 ARID4B ARK2N ARL1 ARL10 ARL11 ARL13B ARL14 ARL15 ARL16
ARL17A ARL17B ARL3 ARL4A ARL4C ARL4D ARL5A ARL5B ARL5C ARL6 ARL8A ARL8B ARL9 ARPC1B ASB1 ASB3 ASB7 ASB8 ATAD2B ATF2 ATF7 ATG2A ATP12A ATP1A2 ATP1A3
ATP4A ATP7B ATXN2 ATXN2L AXIN1 AXIN2 AZI2 BAIAP2 BARD1 BARHL1 BBS1 BCL11A BCL2L1 BCL2L11 BCL3 BDNF BIRC2 BIRC3 BIRC5 BIRC6 BIRC7 BIRC8 BMP10 BMP15 BMP2
BMP3 BMP4 BMP5 BMP6 BMP7 BMP8A BMP8B BOLA2 BOLA2B BPTF BRAF BRCA1 BRCA2 BRD2 BRD3 BRD4 BRDT BUB1B-PAK6 BZW1 C6orf58 CABIN1 CACNA1A CACNA1S CALCA CALM1
CALM2 CALM3 CALML5 CAMK2A CAMK2D CAPN1 CAPN2 CAPN3 CAPNS1 CARD11 CASK CASKIN2 CASP3 CASP8 CAT CAV1 CBL CBLB CBLC CCDC17 CCND1 CCNG2 CCT6A CD4 CD40
CD44 CD5 CDC27 CDC34 CDC37 CDC42 CDC42EP1 CDC42EP2 CDC42SE1 CDC73 CDK11A CDK11B CDK16 CDKN1B CDKN2A CEBPB CERS1 CFL1 CFL2 CHKA CHKB CHMP1A CHRM1 CHRM4 CHUK
CIC CLEC18B CLEC18C CLIP4 CLK2 CLK3 CLN3 CNIH2 CNKSR1 COP1 COX5A COX8A CPLANE2 CREB1 CREBBP CRISP2 CRK CRKL CSF2 CSNK2A2 CSNK2B CTBP2 CTDNEP1 CTDSP1 CTNNB1
CUL1 CUL3 CYCS CYGB CYLD CYP2E1 CYTIP DAB1 DDX17 DDX5 DECR1 DERL1 DERL2 DERL3 DGKB DGKD DGKE DHFR DICER1 DIRAS1 DIRAS2 DIRAS3 DLG4 DLG5 DMC1
DMWD DNAJC27 DNAJC6 DNM2 DOC2B DOK1 DOK2 DOK3 DOK4 DOK5 DOK6 DOK7 DPF1 DPF2 DROSHA DSTN DUSP1 DUSP10 DUSP12 DUSP13B DUSP14 DUSP15 DUSP16 DUSP19 DUSP2
DUSP22 DUSP3 DUSP4 DUSP5 DUSP6 DUSP7 DUSP8 DUSP9 DVL1 DVL2 DVL3 DYRK3 DYSF EARS2 EDA EFNA1 EFNA2 EFNA3 EFNA4 EFNA5 EFNB1 EFNB2 EFNB3 EFTUD2 EGF
EGFLAM EGFR EGR2 EHBP1 EHBP1L1 EIF1AD EIF4EBP2 EIF4G1 EIF4G2 EIF4G3 ELF3 ENKUR EP300 EPCAM EPM2A EPRS1 EPS8 ERAS ERBB2 ERLEC1 ESR1 ETNK1 ETNK2 ETV6 EXOSC9
EYS F10 FAM174C FAM81B FAM89B FASLG FAU FEN1 FGD1 FHOD1 FKBP10 FKBP11 FKBP14 FKBP15 FKBP1A FKBP1B FKBP1C FKBP2 FKBP3 FKBP4 FKBP5 FKBP6 FKBP7 FKBP8 FKBP9
FLII FLT1 FLT4 FMN1 FMNL1 FN1 FOS FOSL1 FOXA1 FOXA2 FOXA3 FOXO1 FOXO3 FOXO4 FRAT1 FRAT2 FRMD8 FRMPD2 FRS2 FRS3 FTH1 FTL FURIN FYN G3BP1
GAK GALK2 GAPDH GAST GATA4 GBF1 GCG GCK GDF1 GDF10 GDF11 GDF15 GDF2 GDF3 GDF5 GDF6 GDF7 GDF9 GEM GFI1 GGN GMIP GMPPA GNA11 GNA15
GNAI2 GNB2 GNB3 GNG7 GOLGA3 GOPC GPN2 GPT GRAP GRAP2 GRAPL GRB2 GRID2IP GRIK1 GRIK2 GRIK3 GRIK4 GRIP1 GRIP2 GRK6 GSK3A GSK3B GSTO2 GTF2E2 GXYLT2
GYS1 GYS2 H3-7 HACD3 HACE1 HAND1 HAUS3 HBD HELZ2 HGS HMG20A HPGDS HRAS HSP90AA1 HSP90AB1 HSP90B1 HSPA1A HSPA4 HSPA5 HSPA9 HSPB1 HSPB2 HSPB3 HSPB7 HSPBP1
HSPG2 HUNK IFNG IFNGR1 IGBP1 IGDCC3 IGF1 IGF2 IGHV3-11 IGHV3-15 IGHV3-43D IGHV4-38-2 IGLL5 IKBKB IKBKG IL10 IL16 IL1B IL1R1 IL2 IL3 IL6 ILKAP INF2 ING2
INHA INHBA INHBB INHBC INHBE INPP5B INPP5D INPP5E INPP5J INPP5K INPPL1 INS INS-IGF2 IPMK IQGAP2 IRS1 IRS2 IRS4 ITPKB ITSN1 ITSN2 JAK1 JAK2 JUN JUNB
JUND JUP KCNB1 KCND2 KCNK7 KDM6A KDM6B KDR KHK KIAA1614 KIDINS220 KIF14 KIF16B KIF17 KIF18A KIF18B KIF19 KIF23 KIF24 KIF27 KIF2A KIF2C KIF3A KIF3B KIF7
KIFAP3 KIFC2 KLC1 KMT2A KMT2B KRAS KRT5 KRTAP12-3 KRTAP5-9 KSR1 LATS1 LEFTY1 LEFTY2 LIMS1 LLGL1 LLGL2 LMF2 LNX1 LNX2 LONRF2 LPP LRFN4 LRGUK LRIG1 LRIG2
LRIG3 LRIT1 LRIT3 LRP8 LRRK2 LSP1 LTBP2 LTBP3 MAGI3 MAP10 MAP1S MAP2K1 MAP2K2 MAP2K3 MAP2K4 MAP2K5 MAP2K6 MAP2K7 MAP3K1 MAP3K12 MAP3K13 MAP3K14 MAP3K15 MAP3K19 MAP3K2
MAP3K21 MAP3K3 MAP3K4 MAP3K5 MAP3K6 MAP3K7 MAP3K8 MAP4K1 MAP4K2 MAP4K3 MAP4K4 MAP4K5 MAP9 MAPK1 MAPK10 MAPK11 MAPK12 MAPK13 MAPK14 MAPK15 MAPK3 MAPK4 MAPK6 MAPK7 MAPK8
MAPK8IP1 MAPK8IP2 MAPK8IP3 MAPK9 MAPKAP1 MAPKAPK2 MAPKAPK3 MAPKAPK5 MARK2 MARK3 MBP MCF2 MCL1 MED15 MEF2B MEF2C MEF2D MELK MEN1 MGAT1 MGRN1 MIB1 MIB2 MINK1 MKKS
MLH1 MLH3 MOSPD1 MOSPD3 MPDZ MPPED2 MRAS MRPL16 MSH2 MSH6 MSTN MT-CO1 MTOR MYC MYCBP2 MYCN MYD88 MYL2 MYO9B MYOF MYSM1 NAIP NCAM2 NCBP1 NCK1
NELFB NEMP1 NEURL1 NEURL1B NF1 NF2 NFKB1 NFKB2 NFKBIA NFKBIE NGF NHERF1 NHERF2 NHERF4 NIM1K NKPD1 NKRF NME8 NODAL NOTCH1 NR1H2 NR2C1 NR2C2 NRAS NSF
NTF3 NTF4 NUMB NUMBL NUP98 OCRL OGFR OPRD1 OPRK1 OPRL1 OPRM1 OS9 OSBP OSTF1 PAG1 PAIP1 PAK1 PAK2 PAK3 PAK4 PAK5 PARD3 PARD3B PARD6A PARD6B
PARD6G PASK PATJ PBRM1 PCBP1 PCDHB16 PCMTD2 PCNX2 PCNX3 PCOLCE PCSK1 PDP1 PDP2 PDPK1 PDZD11 PDZD2 PDZD7 PDZK1 PEDS1 PHLPP2 PI4KA PI4KB PIDD1 PIGA PIK3C2A
PIK3C2B PIK3C2G PIK3C3 PIK3CA PIK3CB PIK3CD PIK3R1 PIK3R3 PIK3R4 PIM1 PIM2 PIM3 PIN1 PIP4K2A PIP4K2B PIP5K1C PKLR PKM PKMYT1 PKN1 PKN2 PKP2 PLCB1 PLCB2 PLCB3
PLCB4 PLCD1 PLCD3 PLCD4 PLCE1 PLCG1 PLCG2 PLCH1 PLCH2 PLCL1 PLCL2 PLCZ1 PLEC PLOD2 PMS1 PMS2 PNPLA6 POMC PP2D1 PPEF1 PPEF2 PPIF PPM1A PPM1B PPM1D
PPM1E PPM1F PPM1G PPM1K PPM1L PPM1N PPP1CA PPP1CB PPP1CC PPP1R12A PPP1R12C PPP2CA PPP2CB PPP2R3A PPP2R3B PPP2R3C PPP2R5A PPP2R5B PPP2R5C PPP2R5D PPP2R5E PPP3CA PPP3CB PPP3CC PPP4C
PPP5C PPP5D1P PPP6C PPTC7 PREX1 PRKAA1 PRKAA2 PRKDC PRL PRRT2 PRSS12 PSKH1 PSMA3 PTEN PTH PTK2 PTK6 PTPA PTPN1 PTPN11 PTPN12 PTPN13 PTPN14 PTPN18 PTPN2
PTPN20 PTPN21 PTPN22 PTPN23 PTPN3 PTPN4 PTPN5 PTPN6 PTPN7 PTPN9 PTPRA PTPRB PTPRC PTPRD PTPRE PTPRF PTPRG PTPRH PTPRJ PTPRK PTPRM PTPRN PTPRN2 PTPRO PTPRQ
PTPRR PTPRS PTPRT PTPRU PTPRZ1 PXN PYGB PYGL PYGM RAB11A RAB11B RAB12 RAB13 RAB14 RAB25 RAB2A RAB2B RAB39A RAB39B RAB42 RAB4A RAB4B RABAC1 RABGEF1 RABL2A
RABL2B RAC1 RAC2 RAC3 RAD51 RAD51B RAD51C RAD51D RAF1 RALA RALB RALY RAP1A RAP1B RAP2A RAP2B RAP2C RAPGEF1 RARA RASD1 RASD2 RASGRF1 RASGRP1 RASGRP2 RASL10A
RASL10B RASL11A RASL11B RASL12 RBM15 RBM42 RBPMS RCE1 RCOR3 RELA RELN REM1 REM2 RERG RERGL RESP18 RET RFC2 RFLNA RFXANK RGS1 RGS10 RGS11 RGS12 RGS13
RGS14 RGS16 RGS17 RGS18 RGS19 RGS2 RGS20 RGS21 RGS3 RGS4 RGS5 RGS6 RGS7 RGS8 RGS9 RHBDL3 RHEB RHEBL1 RHOA RHOB RHOBTB1 RHOBTB2 RHOBTB3 RHOC RHOD
RHOF RHOG RHOH RHOJ RHOQ RHOT1 RHOT2 RHOU RHOV RIPK1 RIT1 RIT2 RNASEL RND1 RND2 RND3 RNF114 RNF215 RNF31 RNF38 RNPEPL1 ROM1 RPGR RPL10 RPL10L
RPL30 RPL39L RPS27A RPS6KA1 RPS6KA3 RPS6KA4 RPS6KB1 RRAD RRAS RRAS2 RSU1 S100A8 SAG SAMD5 SAMSN1 SASH1 SASH3 SBNO2 SCGB1A1 SCRIB SCT SDK2 SEC23A SEC23B SERPING1
SETD1A SF1 SFN SGK1 SGK3 SH2D1A SH2D1B SH3BP5 SH3D19 SH3PXD2A SH3PXD2B SH3RF1 SHANK1 SHANK2 SHC1 SHC2 SHC3 SHC4 SHISA9 SHKBP1 SIL1 SIN3B SIPA1 SKP1 SLC11A1
SLC11A2 SLC18A2 SLC25A45 SLC2A2 SLC2A9 SLC33A1 SLC33A2 SLC35D2 SLC3A2 SLC67A1 SLC7A11 SLC7A5 SLC9C2 SMAD2 SMAD3 SMAD4 SMARCC2 SMG1 SMYD3 SNCA SNRPA1 SNW1 SOS1 SP1 SPAG9
SPNS1 SPNS2 SPNS3 SPTBN1 SRC SRF SRRM1 SSBP1 SSH3 SST ST13 STAT1 STAT3 STAT5A STAT5B STAT6 STK11 STK40 STMN3 STOML1 STRN4 STUB1 STXBP1 STXBP2 STXBP5
STXBP5L STXBP6 STYX STYXL1 SUB1 SUPT5H SYNJ1 SYNJ2 SYNJ2BP TAAR5 TAB1 TACSTD2 TAF6L TAF7 TAF7L TAMALIN TAOK1 TAOK2 TBKBP1 TBL2 TCIRG1 TFRC TGFB1 TGFB2 TGFB3
TIAM1 TICAM2 TIGD3 TKFC TLR1 TLR10 TLR2 TLR3 TLR4 TLR5 TLR6 TLR7 TLR8 TLR9 TMBIM1 TMEM106A TMEM115 TMEM184B TMEM203 TMPRSS2 TMX4 TNF TNFRSF1A TNIK TNIP3
TNK2 TNKS TNKS2 TNS1 TP53 TP53INP1 TP53RK TRADD TRAF1 TRAF2 TRAF3 TRAF4 TRAF5 TRAF6 TRAF7 TRAP1 TRIB1 TRIB2 TRIB3 TRIM14 TRIM23 TRIM39 TRIM5 TRIP13 TRPA1
TRRAP TSC22D3 TSC22D4 TSSK1B TSSK2 TSSK3 TSSK4 TSSK6 TTBK2 TUBGCP2 TXN UAP1 UAP1L1 UBA2 UBE2A UBE2B UBE2C UBE2D1 UBE2D2 UBE2D3 UBE2D4 UBE2E1 UBE2E2 UBE2E3 UBE2G1
UBE2I UBE2J1 UBE2K UBE2L3 UBE2L6 UBE2N UBE2O UBE2R2 UBE2S UBE2T UBE2U UBE2W UBE2Z UBE3C UCK1 UCK2 UCKL1 UGP2 USB1 USH1C USP14 USP32 VAPA VAPB VASP
VAV1 VAV2 VAV3 VEGFA VPREB1 VPS35 VRK2 WAS WASF2 WASL WDR38 WDR62 WDR64 WHRN WT1 XIAP XRCC3 YWHAB YWHAE YWHAG YWHAH YWHAQ YWHAZ ZDHHC1 ZFYVE1
ZFYVE19 ZNF618 ZNF622 ZNRD2
